# oxidoreductase activity, acting on a sulfur group of donors, NAD(P) as acceptor

Organism: Saccharomyces cerevisiae S288C
Source: Gene Ontology annotations
Aspect: molecular function
Evidence codes: IEA electronic annotation

Catalysis of an oxidation-reduction (redox) reaction in which a sulfur-containing group acts as a hydrogen or electron donor and reduces NAD or NADP.

Genes annotated directly (2):
- GLR1 (glutathione-disulfide reductase GLR1): enables, IEA
- LPD1 (dihydrolipoyl dehydrogenase): enables, IEA

Further genes annotated to more specific terms (8):
- GRX6 (glutathione-disulfide reductase GRX6)
- GRX7 (glutathione-disulfide reductase GRX7)
- GRX8 (glutathione-disulfide reductase GRX8)
- IRC15 (Irc15p)
- MET10 (sulfite reductase subunit alpha)
- MET5 (sulfite reductase (NADPH) subunit beta)
- TRR1 (thioredoxin-disulfide reductase TRR1)
- TRR2 (thioredoxin-disulfide reductase TRR2)

Identifier: GO:0016668
Synonyms: oxidoreductase activity, acting on NADH or NADPH, disulfide as acceptor; oxidoreductase activity, acting on NADH or NADPH, disulphide as acceptor; oxidoreductase activity, acting on sulphur group of donors, NAD or NADP as acceptor
Parent terms: is a oxidoreductase activity, acting on a sulfur group of donors
Child terms with annotated genes: dihydrolipoyl dehydrogenase (NADH) activity (2); glutathione-disulfide reductase (NADPH) activity (4); sulfite reductase (NADPH) activity (2); protein-disulfide reductase [NAD(P)H] activity (2)
